Organism: Homo sapiens
Source: HGNC gene groups

Members (213):
A1CF, ALKBH8, ALYREF, BOLL, CELF1, CELF2, CELF3, CELF4, CELF5, CELF6, CIRBP, CNOT4, CPEB2, CPEB3, CPEB4, CPSF6, CPSF7, CSTF2, CSTF2T, DAZ1, DAZ2, DAZ3, DAZ4, DAZAP1, DAZL,
DNAJC17, DND1, EIF3B, EIF3G, EIF4B, EIF4H, ELAVL1, ELAVL2, ELAVL3, ELAVL4, ELMOD3, ENOX1, ENOX2, ESRP1, ESRP2, EWSR1, FUS, G3BP1, G3BP2, GRSF1, HNRNPA0, HNRNPA1, HNRNPA1L2, HNRNPA2B1, HNRNPA3,
HNRNPAB, HNRNPC, HNRNPCL1, HNRNPD, HNRNPDL, HNRNPF, HNRNPH1, HNRNPH2, HNRNPH3, HNRNPL, HNRNPLL, HNRNPM, HNRNPR, HTATSF1, IGF2BP1, IGF2BP2, IGF2BP3, LARP7, MAK16, MSI1, MSI2, MTHFSD, MYEF2, NCBP2, NCBP2L,
NELFE, NIFK, NOL8, NONO, NUCLEOLIN, PABPC1, PABPC1L, PABPC1L2A, PABPC1L2B, PABPC3, PABPC4, PABPC4L, PABPC5, PABPN1, PABPN1L, POLDIP3, PPARGC1A, PPARGC1B, PPIE, PPIL4, PPRC1, PSPC1, PTBP1, PTBP2, PTBP3,
PUF60, RALY, RALYL, RAVER1, RAVER2, RBFOX1, RBFOX2, RBFOX3, RBM10, RBM11, RBM12, RBM12B, RBM14, RBM15, RBM15B, RBM17, RBM18, RBM19, RBM20, RBM22, RBM23, RBM24, RBM25, RBM26, RBM27,
RBM28, RBM3, RBM33, RBM34, RBM38, RBM39, RBM4, RBM41, RBM42, RBM43, RBM44, RBM45, RBM46, RBM47, RBM48, RBM4B, RBM5, RBM6, RBM7, RBM8A, RBMS1, RBMS2, RBMS3, RBMX, RBMX2,
RBMXL1, RBMXL2, RBMXL3, RBMY1A1, RBMY1B, RBMY1C, RBMY1D, RBMY1E, RBMY1F, RBMY1J, RBPMS, RBPMS2, RDM1, RNPC3, RNPS1, SAFB, SAFB2, SART3, SCAF4, SCAF8, SETD1A, SETD1B, SF3B4, SFPQ, SLIRP,
SLTM, SNRNP35, SNRNP70, SNRPA, SNRPB2, SPEN, SREK1, SRSF1, SRSF10, SRSF11, SRSF12, SRSF2, SRSF3, SRSF4, SRSF5, SRSF6, SRSF7, SRSF9, SSB, SYNCRIP, TAF15, TARDBP, TDRD10, TIA1, TIAL1,
TRA2A, TRA2B, TRNAU1AP, TUT1, U2AF1, U2AF1L4, U2AF2, U2SURP, UHMK1, ZCRB1, ZNF638, ZRSR2, ZRSR2P1

Gene group: RNA binding motif containing (RBM)
Identifier: HGNC group 725
